GO term: oxidoreductase activity, acting on the aldehyde or oxo group of donors, disulfide as acceptor
Species: Candida parapsilosis CDC317
Database: Gene Ontology annotations
Description: Catalysis of an oxidation-reduction (redox) reaction in which an aldehyde or ketone (oxo) group acts as a hydrogen or electron donor and reduces a disulfide.
Identifier: GO:0016624
Synonyms: oxidoreductase activity, acting on the aldehyde or oxo group of donors, disulphide as acceptor
Parent terms: is a oxidoreductase activity, acting on the aldehyde or oxo group of donors
Child terms with annotated genes: oxoglutarate dehydrogenase (succinyl-transferring) activity (1)
Aspect: molecular function
Evidence codes: IEA electronic annotation

Genes annotated directly (2):
- KGD1 (alpha-ketoglutarate dehydrogenase): enables, IEA
- PDA1 (pyruvate dehydrogenase (acetyl-transferring) subunit E1 alpha): enables, IEA
